Organism: Homo sapiens
Source: Harmonizome dataset CORUM Protein Complexes
Set type: protein complex
Association: protein-protein complex associations from curated complexes
Measurement: association by literature curation

Genes (12):
ACTL6A, ARID1A, HDAC2, PRMT5, SIN3A, SMARCA2, SMARCB1, SMARCC1, SMARCC2, SMARCD1, SMARCD2, SMARCE1

Set: BRM-SIN3A-HDAC complex
Link: http://mips.helmholtz-muenchen.de/genre/proj/corum/complexdetails.html?id=806
